Gene set: RNA stabilization
Species: Homo sapiens
Database: Harmonizome dataset GO Biological Process Annotations 2023
Description: Prevention of degradation of RNA molecules. (Gene Ontology, GO_0043489)
Link: http://amigo.geneontology.org/amigo/term/GO_0043489
Set type: biological process
Association: gene-biological process associations from curated gene annotations
Measurement: association by literature curation

Genes (38):
AXIN2, PARN, METTL1, TENT5C, TAF15, IREB2, RBM38, LARP1, PABPC1, NRDE2, NSUN2, DKC1, ZAR1, TENT5B, ZCCHC17, GDNF, ELAVL1, RBM24, CIRBP, TNIP1, YBX1, PAIP1, DHX36, SEPTIN14P20, HNRNPU,
TRDMT1, DND1, VIP, MEIOC, TENT5D, EIF4ENIF1, TENT5A, THRAP3, E2F1, FUS, NOCT, SLC11A1, PHAX
